Organism: Drosophila melanogaster
Source: Gene Ontology annotations
Aspect: cellular component
Evidence codes: ISS sequence or structural similarity

Genes annotated directly (3):
- Scsalpha1 (Succinyl-coenzyme A synthetase alpha subunit 1): part of, ISS
- Scsalpha2 (Succinyl-coenzyme A synthetase alpha subunit 2): part of, ISS
- ScsbetaG (Succinyl-coenzyme A synthetase beta subunit, GDP-forming): part of, ISS

GO term: succinate-CoA ligase complex (GDP-forming)
A heterodimeric enzyme complex, usually composed of an alpha and beta chain. Functions in the TCA cycle, hydrolyzing succinyl-CoA into succinate and CoA, thereby forming GTP.
Identifier: GO:0045244
Synonyms: succinyl-CoA synthetase, GDP-forming
Parent terms: is a succinate-CoA ligase complex
